Organism: Candida dubliniensis CD36
Source: Gene Ontology annotations
Aspect: molecular function
Evidence codes: IEA electronic annotation

Genes annotated directly: enables, IEA (4):
CD36_80590, CD36_10760, GAD1, CD36_83680

Further genes annotated to more specific terms (7):
FBA1 HIS7 MVD PCK1 PDC11 PDC12 TRP3

GO term: carbon-carbon lyase activity
Catalysis of the cleavage of C-C bonds by other means than by hydrolysis or oxidation, or conversely adding a group to a double bond.
Identifier: GO:0016830
Parent terms: is a lyase activity
Child terms with annotated genes: carboxy-lyase activity (5); aldehyde-lyase activity (2); oxo-acid-lyase activity (1)
